GO term: response to growth factor
Species: Bos taurus
Database: Gene Ontology annotations
Description: Any process that results in a change in state or activity of a cell or an organism (in terms of movement, secretion, enzyme production, gene expression, etc.) as a result of a growth factor stimulus.
Identifier: GO:0070848
Synonyms: response to growth factor stimulus
Parent terms: is a response to endogenous stimulus
Child terms with annotated genes: response to hepatocyte growth factor (6); response to platelet-derived growth factor (9); response to epidermal growth factor (26); cellular response to growth factor stimulus (218); response to transforming growth factor beta (63); response to BMP (45); response to fibroblast growth factor (46); response to nerve growth factor (14)
Aspect: biological process
Evidence codes: IEA electronic annotation; ISS sequence or structural similarity

Genes annotated directly (4):
- AKT1 (AKT serine/threonine kinase 1): involved in, IEA; ISS
- A0AAA9SKG6: involved in, IEA
- TBC1D7 (TBC1 domain family member 7): involved in, ISS
- GATA6 (GATA binding protein 6): involved in, IEA

Further genes annotated to more specific terms (225):
ZFP36L2, PDGFRL, TBX2, PDE8A, BMPR1A, HPGD, MAPK3, FGFR1, FGF3, BMP2, URI1, ACVR1, FGF6, FOS, CEP57, INPP5K, GAS1, ACVR1C, ADAMTS12, AKT1S1, SACK1G, PIK3CD, FGF10, FLRT2, KLF4,
SHCBP1, SOX9, KDR, NFIA, HMCN1, RIPK1, ACVR2B, NRP1, PRKD1, ANKRD1, FGF2, WFIKKN2, DUSP3, TMEM100, IQGAP1, PDCD5, TRIM71, ARRB2, CITED1, ZFYVE9, SPHK1, APPL2, FOXH1, GDF5, BMP6,
COL4A2, BDNF, ERBB2, FSHB, CRKL, WASF1, MTSS2, SPRY2, TGFBR2, NUS1, ITGB1BP1, DAB2IP, FGFRL1, ZFP36, TGFBR1, CHURC1, FGF20, NLK, MSTN, SRC, FLRT3, NTRK2, NOG, HSPB1, GDF3,
CITED2, SMAD9, FGF1, BLOC1S6, IBSP, SCX, PRKD2, MAPKAPK2, SYAP1, SMAD7, BMPR1B, FRS2, MXRA5, SOSTDC1, ACVR2A, DDIT4, PLCG1, WNT5A, GAREM1, KL, HEYL, FGF22, NR3C1, TGFB1, MEGF8,
A0AAF6ZDH4, MAP3K7, CCL5, BMP4, USP15, FGFR3, FLT4, FGF7, BCAR1, NTF3, LTBP3, FLT1, RACK1, BMP10, FGF8, SMAD4, RGMA, PDPK1, ANXA1, FGF18, GCNT2, RAP1A, MEF2C, FGF23, NDNF,
BMP5, CORO1B, RPS6KB1, RAPGEF2, SMAD5, TMEM108, SHOC2, FGF4, SNAI2, CD44, HJV, HGF, ENG, PTPN12, EHD1, LRRC32, NRP2, SHC1, NOTCH1, CDH5, PGF, TGFBR3, FOXC1, LGMN, FER,
KNSTRN, CCL2, FGFR2, HAP1, DDX5, NOS1, HYAL1, DSTYK, FGF17, FGF16, JUN, PIK3CA, HIVEP1, NFKBIZ, STAT3, FNDC4, TPR, EEF1A1, TWF2, STAT5B, ACVRL1, CTNNB1, FGF5, VEGFB, WWOX,
NTRK3, MARS1, SLC39A5, MED1, SMAD2, WNT4, MAPK7, RGCC, GDF2, CXCL8, CDKN2B, GDF7, ATF2, ZFYVE27, APPL1, FGF19, AMHR2, CHRD, ITGB5, WNT2, LEFTY1, SMAD1, CIB1, PDGFRB, NTF4,
SMAD3, WNT10A, ERN1, ZFHX3, PDE3A, ROCK1, HYAL2, ZYX, BMP8B, SIRT1, GDF6, BMP8A, VIL1, BMPR2, NTRK1, ZPR1, MAPK1, BMP7, FLRT1, FGFR4, VEGFA, TGFB2, GDF11, RELA, NGF
